Organism: Danio rerio
Source: FishEnrichr library GO Biological Process GeneRIF
Set type: genes linked to the term through PubMed papers that mention both

Genes (10):
ackr3a ackr3b ccr7 ctnnb1 cxcl11.8 cxcl12a cxcr4b cxcr7 gsk3ba hoxb8a

Gene set: regulation of chemokine activity (GO:1900136)
